Compound: PD135134
Species: Homo sapiens
Database: Probes & Drugs

Targets (23):
- ABL1 (ABL proto-oncogene 1, non-receptor tyrosine kinase): covalent; biochemical pActivity 6.3
- AKT1 (AKT serine/threonine kinase 1): covalent
- CDK2 (cyclin dependent kinase 2): covalent
- EGFR (epidermal growth factor receptor): covalent; biochemical pActivity 7.76
- ERBB2 (erb-b2 receptor tyrosine kinase 2): covalent; biochemical pActivity 7.38
- ERBB4 (erb-b2 receptor tyrosine kinase 4): covalent
- FGFR1 (fibroblast growth factor receptor 1): covalent
- FGFR2 (fibroblast growth factor receptor 2): covalent; biochemical pActivity 5.39
- FLT1 (fms related receptor tyrosine kinase 1): covalent
- FLT3 (fms related receptor tyrosine kinase 3): covalent
- FLT4 (fms related receptor tyrosine kinase 4): covalent; biochemical pActivity 5.57
- IGF1R (insulin like growth factor 1 receptor): covalent
- KDR (kinase insert domain receptor): covalent; biochemical pActivity 5.89
- KIT (KIT proto-oncogene, receptor tyrosine kinase): covalent
- LCK (LCK proto-oncogene, Src family tyrosine kinase): covalent; biochemical pActivity 6.52
- MAPK1 (mitogen-activated protein kinase 1): covalent
- MET (MET proto-oncogene, receptor tyrosine kinase): covalent
- PDGFRA (platelet derived growth factor receptor alpha): covalent
- PDGFRB (platelet derived growth factor receptor beta): covalent
- RAF1 (Raf-1 proto-oncogene, serine/threonine kinase): biochemical pActivity 5.0
- RET (ret proto-oncogene): covalent; biochemical pActivity 6.15
- SRC (SRC proto-oncogene, non-receptor tyrosine kinase): covalent; biochemical pActivity 6.1
- TEK (TEK receptor tyrosine kinase): biochemical pActivity 5.3
